# very-low-density lipoprotein particle

Organism: Xenopus laevis
Source: Gene Ontology annotations
Aspect: cellular component
Evidence codes: IEA electronic annotation

A triglyceride-rich lipoprotein particle that is typically composed of APOB100, APOE and APOCs and has a density of about 1.006 g/ml and a diameter of between 20-80 nm. It is found in blood and transports endogenous products (newly synthesized cholesterol and triglycerides) from the liver.

Genes annotated directly (1):
- apoc2.L (apolipoprotein C-II L homeolog): part of, IEA

Identifier: GO:0034361
Synonyms: very-low-density lipoprotein complex; VLDL complex; VLDL particle
Parent terms: is a triglyceride-rich plasma lipoprotein particle
